Organism: Xenopus tropicalis
Source: Gene Ontology annotations
Aspect: molecular function
Evidence codes: IBA biological aspect of ancestor; IEA electronic annotation; ISS sequence or structural similarity

Genes annotated directly (1):
- loxl2 (lysyl oxidase like 2): enables, IEA; ISS

Genes annotated directly: enables, IEA; IBA (4):
lox, loxl1, loxl3, loxl4

GO term: protein-lysine 6-oxidase activity
Catalysis of the reaction: L-lysyl-[protein] + O2 + H2O = (S)-2-amino-6-oxohexanoyl-[protein] + H2O2 + NH4+.
Identifier: GO:0004720
Parent terms: is a oxidoreductase activity, acting on the CH-NH2 group of donors, oxygen as acceptor; is a catalytic activity, acting on a protein
